Organism: Homo sapiens
Source: Gene Ontology annotations
Aspect: biological process
Evidence codes: IEA electronic annotation; IMP mutant phenotype; ISS sequence or structural similarity

Genes annotated directly (11):
- DSP (desmoplakin): involved in, IMP PMID:12373648
- CACNA1C (calcium voltage-gated channel subunit alpha1 C): involved in, IMP PMID:15454078; IMP PMID:26253506
- RYR2 (ryanodine receptor 2): involved in, IMP PMID:17875969
- CAV1 (caveolin 1): involved in, ISS; IEA
- JUP (junction plakoglobin): involved in, IMP PMID:17924338
- PKP2 (plakophilin 2): involved in, IMP PMID:22889254
- TRPM4 (transient receptor potential cation channel subfamily M member 4): involved in, IMP PMID:27207958
- DSC2 (desmocollin 2): involved in, IMP PMID:23863954
- DSG2 (desmoglein 2): involved in, IMP PMID:16505173; IMP PMID:23381804
- DLG1 (discs large MAGUK scaffold protein 1): involved in, IEA; ISS PMID:25447080
- CTNNA3 (catenin alpha 3): involved in, IMP PMID:23136403

Further genes annotated to more specific terms (1):
- BIN1 (bridging integrator 1)

GO term: regulation of ventricular cardiac muscle cell action potential
Any process that modulates the frequency, rate or extent of action potential creation, propagation or termination in a ventricular cardiac muscle cell contributing to the regulation of its contraction. This typically occurs via modulation of the activity or expression of voltage-gated ion channels.
Identifier: GO:0098911
Parent terms: is a regulation of cardiac muscle cell contraction; is a regulation of cardiac muscle cell action potential
Regulates: regulates ventricular cardiac muscle cell action potential
Child terms with annotated genes: negative regulation of ventricular cardiac muscle cell action potential (1)
